EDNRA/B -> Vascular Motility
Homo sapiens, Enrichr library Elsevier Pathway Collection

Set type: genes taking part in a curated pathway
Resource: http://www.transgene.ru/disease-pathways/

Genes (40):
- CDC42 (cell division cycle 42)
- MAPKAPK3 (MAPK activated protein kinase 3)
- RASGRP1 (RAS guanyl releasing protein 1)
- PLCB3 (phospholipase C beta 3)
- RHOA (ras homolog family member A)
- RAP1A (RAP1A, member of RAS oncogene family)
- EDN3 (endothelin 3)
- BRAF (B-Raf proto-oncogene, serine/threonine kinase)
- ITPR1 (inositol 1,4,5-trisphosphate receptor type 1)
- MAP2K1 (mitogen-activated protein kinase kinase 1)
- MYL9 (myosin light chain 9)
- ARHGEF1 (Rho guanine nucleotide exchange factor 1)
- MAP2K2 (mitogen-activated protein kinase kinase 2)
- MYLK (myosin light chain kinase)
- EDNRB (endothelin receptor type B)
- ARHGEF12 (Rho guanine nucleotide exchange factor 12)
- RAF1 (Raf-1 proto-oncogene, serine/threonine kinase)
- EDN1 (endothelin 1)
- PLCB1 (phospholipase C beta 1)
- PAK1 (p21 (RAC1) activated kinase 1)
- MAPKAPK2 (MAPK activated protein kinase 2)
- MAP2K6 (mitogen-activated protein kinase kinase 6)
- MAP3K1 (mitogen-activated protein kinase kinase kinase 1)
- CREB1 (cAMP responsive element binding protein 1)
- MAPK1 (mitogen-activated protein kinase 1)
- MAPK14 (mitogen-activated protein kinase 14)
- MAPK3 (mitogen-activated protein kinase 3)
- NOS3 (nitric oxide synthase 3)
- MAP2K4 (mitogen-activated protein kinase kinase 4)
- ROCK1 (Rho associated coiled-coil containing protein kinase 1)
- FARP1 (FERM, ARH/RhoGEF and pleckstrin domain protein 1)
- CAMK2A (calcium/calmodulin dependent protein kinase II alpha)
- MAP3K11 (mitogen-activated protein kinase kinase kinase 11)
- RPS6KA5 (ribosomal protein S6 kinase A5)
- GNA13 (G protein subunit alpha 13)
- EDNRA (endothelin receptor type A)
- RASGRF1 (Ras protein specific guanine nucleotide releasing factor 1)
- GNA11 (G protein subunit alpha 11)
- NCK1 (NCK adaptor protein 1)
- MAP2K3 (mitogen-activated protein kinase kinase 3)
